# B3GALNT2

Organism: Homo sapiens
Source: miEAA, miRTarBase mature

microRNAs (66):
hsa-miR-101-3p, hsa-miR-1247-3p, hsa-miR-1275, hsa-miR-139-5p, hsa-miR-144-3p, hsa-miR-1827, hsa-miR-187-5p, hsa-miR-19a-3p, hsa-miR-19b-3p, hsa-miR-2113, hsa-miR-219a-2-3p, hsa-miR-221-3p, hsa-miR-222-3p, hsa-miR-224-5p, hsa-miR-3144-5p, hsa-miR-3146, hsa-miR-3191-3p, hsa-miR-3658, hsa-miR-4271, hsa-miR-4447, hsa-miR-4472, hsa-miR-4477b, hsa-miR-4486, hsa-miR-451b, hsa-miR-4525,
hsa-miR-4537, hsa-miR-4649-3p, hsa-miR-4649-5p, hsa-miR-4651, hsa-miR-4652-5p, hsa-miR-4665-5p, hsa-miR-4667-5p, hsa-miR-4696, hsa-miR-4700-5p, hsa-miR-4722-5p, hsa-miR-4723-5p, hsa-miR-4725-3p, hsa-miR-4768-3p, hsa-miR-5010-5p, hsa-miR-548v, hsa-miR-5698, hsa-miR-6077, hsa-miR-608, hsa-miR-625-5p, hsa-miR-6499-3p, hsa-miR-6501-3p, hsa-miR-651-3p, hsa-miR-6729-5p, hsa-miR-6756-5p, hsa-miR-6766-5p,
hsa-miR-6780b-5p, hsa-miR-6782-5p, hsa-miR-6808-5p, hsa-miR-6810-5p, hsa-miR-6852-5p, hsa-miR-6870-5p, hsa-miR-6882-5p, hsa-miR-6893-5p, hsa-miR-7111-5p, hsa-miR-7856-5p, hsa-miR-8087, hsa-miR-8089, hsa-miR-92a-2-5p, hsa-miR-92b-5p, hsa-miR-939-3p, hsa-miR-940
